Organism: Saccharomyces cerevisiae
Source: YeastEnrichr library GO Biological Process 2018
Set type: genes annotated to a Gene Ontology biological process

Genes (13):
CLC1 DNM1 ATP18 ATP20 SPC110 ATP19 PUN1 ATP4 TIM11 ATG9 IRE1 VPS4 STE2

Set: protein oligomerization (GO:0051259)
